# miR-193a-5p

Organism: Homo sapiens
Source: TargetScan Human 7.2
Method: predicted from conserved seed matches in 3' UTRs; 8mer sites are usually the strongest, then 7mer-m8 and 7mer-A1

Predicted targets whose best site is 7mer-a1 (27):
- MEIS1 (Meis homeobox 1)
- SLC7A6 (solute carrier family 7 member 6)
- SEC61A1 (SEC61 translocon subunit alpha 1)
- PHACTR4 (phosphatase and actin regulator 4)
- GPR39 (G protein-coupled receptor 39)
- ZBTB18 (zinc finger and BTB domain containing 18)
- CLK3 (CDC like kinase 3)
- LHX1 (LIM homeobox 1)
- KMT2D (lysine methyltransferase 2D)
- HDDC2 (HD domain containing 2)
- AGO1 (argonaute RISC component 1)
- EEF1A1 (eukaryotic translation elongation factor 1 alpha 1)
- SMARCD1 (SWI/SNF related BAF chromatin remodeling complex subunit D1)
- ALG6 (ALG6 alpha-1,3-glucosyltransferase)
- FGD1 (FYVE, RhoGEF and PH domain containing 1)
- HECTD3 (HECT domain E3 ubiquitin protein ligase 3)
- SLC35F2 (solute carrier family 35 member F2)
- PBX1 (PBX homeobox 1)
- HOXA1 (homeobox A1)
- G6PC3 (glucose-6-phosphatase catalytic subunit 3)
- IL1RAPL1 (interleukin 1 receptor accessory protein like 1)
- GDE1 (glycerophosphodiester phosphodiesterase 1)
- BMF (Bcl2 modifying factor)
- AJUBA (ajuba LIM protein)
- SYT12 (synaptotagmin 12)
- MATCAP1 (microtubule associated tyrosine carboxypeptidase 1)
- DDA1 (DET1 and DDB1 associated 1)

Predicted targets whose best site is 7mer-m8 (79):
- ZNF70 (zinc finger protein 70)
- IGF2 (insulin like growth factor 2)
- TAOK1 (TAO kinase 1)
- OTUD7B (OTU deubiquitinase 7B)
- GRAMD1B (GRAM domain containing 1B)
- EIF4EBP2 (eukaryotic translation initiation factor 4E binding protein 2)
- MEX3B (mex-3 RNA binding family member B)
- PROX1 (prospero homeobox 1)
- PPP5C (protein phosphatase 5 catalytic subunit)
- OLA1 (Obg like ATPase 1)
- MTRNR2L10 (MT-RNR2 like 10 (pseudogene))
- TCF15 (transcription factor 15)
- UPF1 (UPF1 RNA helicase and ATPase)
- CYGB (cytoglobin)
- HAUS5 (HAUS augmin like complex subunit 5)
- ZNF638 (zinc finger protein 638)
- CUL4A (cullin 4A)
- RSPO4 (R-spondin 4)
- C1QTNF2 (C1q and TNF related 2)
- NUAK1 (NUAK family kinase 1)
- PRPS1 (phosphoribosyl pyrophosphate synthetase 1)
- RUNX1T1 (RUNX1 partner transcriptional co-repressor 1)
- RBBP6 (RB binding protein 6, ubiquitin ligase)
- ANKRD65 (ankyrin repeat domain 65)
- MPRIP (myosin phosphatase Rho interacting protein)
- MARCHF3 (membrane associated ring-CH-type finger 3)
- BTG1 (BTG anti-proliferation factor 1)
- METTL1 (methyltransferase 1, tRNA methylguanosine)
- KCNH1 (potassium voltage-gated channel subfamily H member 1)
- SEMA6D (semaphorin 6D)
- GATAD2B (GATA zinc finger domain containing 2B)
- NXF1 (nuclear RNA export factor 1)
- EBF3 (EBF transcription factor 3)
- CLPB (ClpB family mitochondrial disaggregase)
- BDP1 (BDP1 general transcription factor IIIB subunit)
- CD34 (CD34 molecule)
- LDB3 (LIM domain binding 3)
- FRMPD4 (FERM and PDZ domain containing 4)
- DACT3 (dishevelled binding antagonist of beta catenin 3)
- CISD3 (CDGSH iron sulfur domain 3)
- WIZ (WIZ zinc finger)
- SFTA3 (surfactant associated 3)
- VPS4A (vacuolar protein sorting 4 homolog A)
- MBD6 (methyl-CpG binding domain protein 6)
- RPE (ribulose-5-phosphate-3-epimerase)
- MTRNR2L1 (MT-RNR2 like 1 (pseudogene))
- CHST14 (carbohydrate sulfotransferase 14)
- SHISA6 (shisa family member 6)
- CNTFR (ciliary neurotrophic factor receptor)
- EIF2B2 (eukaryotic translation initiation factor 2B subunit beta)
- MTUS2 (microtubule associated scaffold protein 2)
- SRSF6 (serine and arginine rich splicing factor 6)
- LAMP5 (lysosome associated membrane protein 5)
- CTB-58E17.5
- ELMOD3 (ELMO domain containing 3)
- MTFR1L (mitochondrial fission regulator 1 like)
- FANCD2 (FA complementation group D2)
- KCNH8 (potassium voltage-gated channel subfamily H member 8)
- SYNGR1 (synaptogyrin 1)
- GBX2 (gastrulation brain homeobox 2)
- TCF3 (transcription factor 3)
- MTRNR2L8 (MT-RNR2 like 8 (pseudogene))
- NRG1 (neuregulin 1)
- CHERP (calcium homeostasis endoplasmic reticulum protein)
- SLC22A3 (solute carrier family 22 member 3)
- GRIK3 (glutamate ionotropic receptor kainate type subunit 3)
- CDK14 (cyclin dependent kinase 14)
- MTRNR2L11 (MT-RNR2 like 11 (pseudogene))
- CNTD1 (cyclin N-terminal domain containing 1)
- BCL7C (BAF chromatin remodeling complex subunit BCL7C)
- SPOCK1 (SPARC (osteonectin), cwcv and kazal like domains proteoglycan 1)
- RASSF2 (Ras association domain family member 2)
- EPDR1 (ependymin related 1)
- LYRM4 (LYR motif containing 4)
- IFFO2 (intermediate filament family orphan 2)
- TRAF3 (TNF receptor associated factor 3)
- MYO1D (myosin ID)
- MYO9B (myosin IXB)
- VPS13B (vacuolar protein sorting 13 homolog B)

Predicted targets whose best site is 8mer (116):
ACVR1, ADAMTS2, ANGEL1, ANKS1A, ARK2N, ASIC2, ASPRV1, BCL11B, BEAN1, BLTP2, C10orf62, C15orf32, CA7, CCDC144A, CDK8, CEP57, CNTN2, COL1A1, CRYBG3, CSNK2A1, CUL3, DNTTIP2, DSCAML1, ELP5, FADS1,
FBXL3, FGF14, FTCD, GABBR2, GANAB, GAREM1, GBA2, GNAQ, GOLGA6A, GOLGA6B, GOLGA6C, GOLGA6D, GOLGA6L10, GOLGA6L4, GOLGA6L9, GOLGA8A, GOLGA8B, GOLGA8F, GOLGA8G, GOLGA8H, GOLGA8IP, GOLGA8J, GOLGA8K, GOLGA8M, GOLGA8N,
GOLGA8O, GOLGA8R, GPX8, HDX, IPPK, ITSN1, KMT2A, LTB4R, METTL8, MLLT10, MMADHC, MMP16, MPST, MSH5, MYO5A, NETO2, NLN, NOVA1, NUP210, PAPLN, PCDH10, PCDHA1, PCDHA10, PCDHA11, PCDHA12,
PCDHA13, PCDHA2, PCDHA3, PCDHA4, PCDHA5, PCDHA6, PCDHA7, PCDHA8, PCDHA9, PCDHAC1, PCDHAC2, PFAS, PIP4K2B, POLDIP2, POLH, PSMF1, RAP2A, RGS9BP, RP13-996F3.4, RP13-996F3.5, RPS2, SENP1, SLC30A5, SLC4A10, SLC7A1,
SMAD9, SPRED3, SRSF10, TMEM234, TMTC3, TNFRSF19, TOM1, TSC22D2, UBE2D2, USP6, VCL, XK, ZMYM4, ZNF687, ZNF81, ZNF827
